Organism: Saccharomyces cerevisiae S288C
Source: Alliance of Genome Resources disease annotations
Evidence codes: IEA electronic annotation; ISS sequence or structural similarity

Associated genes (1):
- VMA22 (Vma22p): implicated, ISS based on VMA22 (Hsa) PMID:26833332 | implicated via orthology, IEA based on VMA22 (Hsa)

Disease: congenital disorder of glycosylation type IIo
A congenital disorder of glycosylation type II that has material basis in an autosomal recessive mutation of the CCDC115 gene on chromosome 2q21.1.
Identifier: DOID:0070267
Synonyms: carbohydrate deficient glycoprotein syndrome type IIo; CCDC115-CDG; CCDC115-RELATED CONDITION; CDG2O; CDG IIo; CDGIIo
Parent terms: is a congenital disorder of glycosylation type II; is a autosomal recessive disease
